Phenotype: absent cerebellum vermis lobule VIII
Species: Mus musculus
Database: Mouse Genome Informatics, Mammalian Phenotype annotations of single-gene genotypes
Description: missing part of the inferior vermis of the cerebellum (vermis lobule VIII)
Identifier: MP:0000870
Synonyms: absence of vermal pyramis; absent cerebellar pyramid; absent pyramid of vermis; absent pyramis of cerebellum; absent vermal pyramis
Parent terms: is a abnormal cerebellum vermis lobule VIII morphology

Genes whose perturbation gives this phenotype (1):
- Msx2 (msh homeobox 2): Msx2<tm1Rilm>/Msx2<tm1Rilm> PMID:10742104
